tertiary neurosyphilis
Homo sapiens, Harmonizome dataset DISEASES Text-mining Gene-Disease Association Evidence Scores

A tertiary syphilis that results_in infection located_in brain or located_in spinal cord. (Human Disease Ontology, DOID_9988)

Set type: disease
Association: gene-disease associations from automated text-mining of biomedical literature
Measurement: association by text-mining

Genes (18):
- FLYWCH1 (FLYWCH-type zinc finger 1)
- EXTL3 (exostosin like glycosyltransferase 3)
- SPTLC1 (serine palmitoyltransferase long chain base subunit 1)
- KCNA5 (potassium voltage-gated channel subfamily A member 5)
- SH3BP5 (SH3 domain binding protein 5)
- ITPA (inosine triphosphatase)
- TCHH (trichohyalin)
- CD79A (CD79a molecule)
- CXCL13 (C-X-C motif chemokine ligand 13)
- CD4 (CD4 molecule)
- COL6A1 (collagen type VI alpha 1 chain)
- TRIM37 (tripartite motif containing 37)
- FXN (frataxin)
- IL17A (interleukin 17A)
- MBP (myelin basic protein)
- IL4 (interleukin 4)
- FTL (ferritin light chain)
- FTH1 (ferritin heavy chain 1)
